Organism: Homo sapiens
Source: ChEA3 tissue library, circulatory
Content: genes co-expressed with the factor in samples of this tissue

Co-expressed genes (300):
AC008686.1, ARK2C, SLITRK1, MSI1, SLC4A1, DNAJB5P1, MARCKSL1P2, CSF2RA, FKBP9P1, RHOXF2, RHOXF2B, FOXD2, RP11-111F16.2, DNMT3A, KLLN, YY1, CFAP251, SCRG1, PIGM, TMED4, GCM1, RP11-358L22.2, PAQR7, COG8, CTC-479C5.12,
HIVEP3, RAPGEF4, RP11-791G16.2, RPL12P38, DLX6, LMO3, GDF11, MLLT3, FKBP1C, C2orf68, RAB12, CADM1, CPEB1, SLC25A45, SLC17A8, KCNJ2, GPR35, PAN3, CICP27, CTD-2521M24.4, PEAK3, KLHL34, FZD5, SCYL3, BTN3A2,
RP11-154D6.2, PPP3CA, SULT1A1, CNNM2, RPS3AP46, ADD2, ZNF688, FGF23, RP11-628J14.1, IRF2BPL, HTATSF1P1, CRB1, PLAG1, AC004386.4, MARCHF6, GBP1P1, CNTD1, VDAC1P8, LCMT2, PAX6, ADNP, LIN52, LILRA5, RNF122, RP11-24B13.2,
SLITRK5, NOG, IL1RAPL1, ATP8A2, PPIL6, PDZD7, TBR1, AC091493.1, PCDHA5, FAM124A, SLC25A48, NEK8, RPS6KA6, LRRC4C, THRB, BAP1, IBA57, METTL2A, KCNJ3, RP11-484L7.1, PRRG3, MOBP, MIXL1, RP5-928E24.4, LYPD4,
SLITRK2, SENP7, FAM110D, MACC1, GRIN2A, SOCS2, PLD5, TBX6, DPP6, RIC8B, CRIPT, CCNB3P1, LLNLF-187D8.1, RIPPLY3, ZNF280B, KSR2, GJD2, CNR2, MIX23, ARID3A, SIX3, MS4A10, EYA1, NMD3, SKIDA1,
RP1-296G17.3, HMGN1P14, GGT6, AC013470.8, FEM1A, FFAR2, AC013474.4, CELF5, KAT7, ASB8, RP13-93L13.2, FAM76A, ZBTB8A, SYT12, UBTFL11, APOOL, IL5RA, TAPBP, ZNF2, KB-1980E6.2, EEF1A1P31, GRM3, ADAM29, GPR37L1, MYO3B,
RP11-15G8.1, Z97634.3, KLHDC7A, OPRK1, G6PC2, CNOT9, TMEM68, IFNL3P1, RP11-492D6.3, ST8SIA1, EIF3EP2, CPB1, CIROZ, RP11-113I24.1, HOMER2, TCF24, CACNA1E, KCNG4, ARX, USP27X, OR51E2, LDLRAD1, AC073055.2, OR9Q1, RP11-613H2.2,
PSPN, AMER3, ZNF284, MTHFD2P1, TTC22, HMGN2P17, CEACAM8, ZC3HAV1L, PER2, SENP5, SLC60A2P1, SLC3A1, CTSW, SOX11, TPM4P1, UNGP1, RND2, RP11-629F19.1, ASIC2, HNF4A, SLC7A9, CTB-159G17.3, PNPLA1, DCP1A, ZNF99,
PCDHB1, ARHGEF26, CASKIN1, EIF5AP2, RP11-354K4.1, ABC13-47656900H15.1, RP11-480I12.9, RP11-401N16.2, ABC7-42418200C9.1, NUDT17, MAS1, PHACTR1, KCNH6, RPS13P2, PDGFA, AARS1P1, ABC12-47043100G14.2, ABHD17AP7, AC003958.6, AC004062.2, AC004866.1, AC005040.3, AC005042.1, AC005176.1, AC005176.3,
AC005178.1, AC005626.3, AC005741.2, AC005777.3, AC005794.1, AC006070.12, AC006133.7, AC006328.1, AC006328.9, AC006335.10, AC006390.4, AC006499.9, AC007115.3, AC007322.1, AC007322.3, AC007322.5, AC007742.3, AC007967.2, AC007967.4, AC008622.1, AC008641.1, AC008984.7, AC009161.1, LINC03052, AC009237.6,
AC009477.7, AC009480.4, AC009491.1, AC009892.2, AC009947.5, AC009969.1, AC010086.5, AC010141.1, AC010141.6, AC010141.8, AC010154.2, AC010518.2, AC010518.3, AC011233.2, AC011380.1, AC012005.2, AC012075.1, AC012363.1, AC013410.2, AC013442.1, AC015818.6, AC016734.1, AC018696.4, AC018880.1, AC018902.1,
AC019185.3, AC022210.1, AC023274.4, AC023274.6, AC024082.3, AC026449.1, AC027124.2, AC027124.3, AC053503.2, AC055866.1, AC062016.3, AC063956.1, AC063956.2, AC068287.1, AC069499.1, AC073130.2, AC073464.6, AC078974.2, AC087499.8, AC087651.1, AC090955.5, AC091069.1, AC091304.1, AC092170.1, AC092601.1

Transcription factor: SALL4 (spalt like transcription factor 4)
